Organism: Mus musculus
Source: Rat Genome Database disease ontology annotations
Evidence codes: IAGP association of genotype and phenotype; ISO sequence orthology

Genes annotated directly (1):
- Prom1 (prominin 1): IAGP from MouseDO; ISO from CTD; ISO from OMIM; 1 more

Disease: retinitis pigmentosa 41
A retinitis pigmentosa that has material basis in mutation in the PROM1 gene on chromosome 4p15.
Identifier: DOID:0110376
Synonyms: Retinal Degeneration, Autosomal Recessive, Prominin-Related; RP41
Parent terms: is a autosomal recessive disease; is a retinitis pigmentosa
